# oxidative phosphorylation uncoupler activity

Organism: Bos taurus
Source: Gene Ontology annotations
Aspect: molecular function
Evidence codes: IBA biological aspect of ancestor; IEA electronic annotation; ISS sequence or structural similarity

Enables the transfer of protons from mitochondrial intermembrane space into mitochondrial matrix, dissipating the proton gradient across the mitochondrial inner membrane established by the electron transport chain during the oxidative phosphorylation (proton leak). Proton leak uncouples the processes of electron transport/proton generation and ATP synthesis.

Genes annotated directly (5):
- UCP2 (uncoupling protein 2): enables, IBA
- UCP3 (uncoupling protein 3): enables, IEA
- SLC25A4 (solute carrier family 25 member 4): enables, ISS
- UCP1 (uncoupling protein 1): enables, IEA; ISS; IBA
- SLC25A5 (solute carrier family 25 member 5): enables, ISS

Identifier: GO:0017077
Parent terms: is a transmembrane transporter activity
